# Lymphoma_Piccaluga07_28genes

Organism: Homo sapiens
Source: GeneSigDB
Tissue: Lymphoma
Study organism: Human
Platform: affy_U133Plus2
Source paper: PMID 17304354, Table9s1

Table 9s. Genes differentially expressed in PTCL/U vs. the other PTCLs (i.e. AITL plus ALCL). Notably  all these genes are down-regulated in PTCL/U.

Genes (22):
- B4GALT5 (beta-1,4-galactosyltransferase 5)
- BCL3 (BCL3 transcription coactivator)
- CEBPD (CCAAT enhancer binding protein delta)
- DESI1 (desumoylating isopeptidase 1)
- DTX3L (deltex E3 ubiquitin ligase 3L)
- FNIP2 (folliculin interacting protein 2)
- GLB1L (galactosidase beta 1 like)
- GLUL (glutamate-ammonia ligase)
- KIF1B (kinesin family member 1B)
- MAFB (MAF bZIP transcription factor B)
- MAP2K2 (mitogen-activated protein kinase kinase 2)
- MT1E (metallothionein 1E)
- MT1F (metallothionein 1F)
- MYO1F (myosin IF)
- PALM2AKAP2 (PALM2 and AKAP2 fusion)
- PICALM (phosphatidylinositol binding clathrin assembly protein)
- RAB31 (RAB31, member RAS oncogene family)
- SBNO2 (strawberry notch homolog 2)
- SLC38A5 (solute carrier family 38 member 5)
- SNX27 (sorting nexin 27)
- SOCS3 (suppressor of cytokine signaling 3)
- WDFY3 (WD repeat and FYVE domain containing 3)
